Gene list: amitriptyline
Species: Homo sapiens
Database: Harmonizome dataset Guide to Pharmacology Chemical Ligands of Receptors
Description: An organic tricyclic compound that is 10,11-dihydro-5H-dibenzo[a,d][7]annulene substituted by a 3-(dimethylamino)propylidene group at position 5. (Chemical Entities of Biological Interest Ontology, CHEBI_2666)
Link: http://www.guidetopharmacology.org/GRAC/LigandDisplayForward?ligandId=200
Set type: ligand (chemical)
Association: receptor-ligand (chemical) associations by expert curation
Measurement: association by literature curation

Genes (8):
KCNJ6, SLC6A4, HTR2A, HTR7, HTR6, KCNJ5, SLC6A2, HTR2C
